GO term: negative regulation of MyD88-independent toll-like receptor signaling pathway
Species: Danio rerio
Database: Gene Ontology annotations
Description: Any process that stops, prevents, or reduces the frequency, rate, or extent of MyD88-independent toll-like receptor signaling pathway.
Identifier: GO:0034128
Synonyms: negative regulation of MyD88-independent TLR signaling pathway; negative regulation of MyD88-independent toll-like receptor signalling pathway
Parent terms: is a negative regulation of toll-like receptor signaling pathway; is a regulation of MyD88-independent toll-like receptor signaling pathway
Regulates: negatively regulates MyD88-independent toll-like receptor signaling pathway
Aspect: biological process
Evidence codes: IEA electronic annotation

Genes annotated directly (1):
- sarm1 (sterile alpha and TIR motif containing 1): involved in, IEA
